# Pyruvate metabolism

Organism: Rattus norvegicus
Source: miEAA, KEGG mature

microRNAs (1):
- rno-miR-378a-3p
